neuron projection organization
Rattus norvegicus, Gene Ontology annotations

A process that is carried out at the cellular level which results in the assembly, arrangement of constituent parts, or disassembly of a prolongation or process extending from a neuron, e.g. an axon, or a dendrite.

Identifier: GO:0106027
Parent terms: is a plasma membrane bounded cell projection organization
Child terms with annotated genes: vestibular receptor cell stereocilium organization (1); dendritic spine organization (40); neuron projection retraction (5); neuron projection maintenance (14)
Aspect: biological process
Evidence codes: IMP mutant phenotype; ISO sequence orthology

Genes annotated directly (2):
- Gsk3b (glycogen synthase kinase 3 beta): involved in, IMP (occurs in hippocampal neuron) PMID:15652487
- Nefh (neurofilament heavy chain): involved in, ISO

Further genes annotated to more specific terms (55):
- Abcd1 (ATP binding cassette subfamily D member 1)
- Abcd2 (ATP binding cassette subfamily D member 2)
- Abl2 (ABL proto-oncogene 2, non-receptor tyrosine kinase)
- Adcy10 (adenylate cyclase 10)
- App (amyloid beta precursor protein)
- Arf1 (ARF GTPase 1)
- Atp1a3 (ATPase Na+/K+ transporting subunit alpha 3)
- Bcas2 (BCAS2, pre-mRNA processing factor)
- Cdc42 (cell division cycle 42)
- Chrna7 (cholinergic receptor nicotinic alpha 7 subunit)
- Ckap5 (cytoskeleton associated protein 5)
- Cntnap2 (contactin associated protein 2)
- Ctnnd2 (catenin delta 2)
- Cttn (cortactin)
- Dctn1 (dynactin subunit 1)
- Diaph1 (diaphanous-related formin 1)
- Diaph2 (diaphanous-related formin 2)
- Dip2a (Dip2 acetate--CoA ligase A)
- Dlg4 (discs large MAGUK scaffold protein 4)
- Dock10 (dedicator of cytokinesis 10)
- Dvl1 (dishevelled segment polarity protein 1)
- Epha5 (EPH receptor A5)
- Ephb1 (Eph receptor B1)
- Ephb2 (Eph receptor B2)
- Ephb3 (Eph receptor B3)
- Gabrb3 (gamma-aminobutyric acid type A receptor subunit beta 3)
- Grin2a (glutamate ionotropic receptor NMDA type subunit 2A)
- Hdac6 (histone deacetylase 6)
- Igf1r (insulin-like growth factor 1 receptor)
- Ins2 (insulin 2)
- Insr (insulin receptor)
- Itga3 (integrin subunit alpha 3)
- Itpka (inositol-trisphosphate 3-kinase A)
- Kifbp (kinesin family binding protein)
- Lgmn (legumain)
- Map1a (microtubule-associated protein 1A)
- Mtmr2 (myotubularin related protein 2)
- Myo5b (myosin Vb)
- Nmnat3 (nicotinamide nucleotide adenylyltransferase 3)
- Pak3 (p21 (RAC1) activated kinase 3)
- Pick1 (protein interacting with PRKCA 1)
- Pls1 (plastin 1)
- Prmt3 (protein arginine methyltransferase 3)
- Prnp (prion protein)
- Psen1 (presenilin 1)
- Pten (phosphatase and tensin homolog)
- Rph3a (rabphilin 3A)
- Septin7 (septin 7)
- Shank1 (SH3 and multiple ankyrin repeat domains 1)
- Shank3 (SH3 and multiple ankyrin repeat domains 3)
- Tanc1 (tetratricopeptide repeat, ankyrin repeat and coiled-coil containing 1)
- Trem2 (triggering receptor expressed on myeloid cells 2)
- Wasl (WASP like actin nucleation promoting factor)
- Wnt7a (Wnt family member 7A)
- Zfp365 (zinc finger protein 365)
